Relations of Homo sapiens MAD2L2 in curated interaction databases, through Pathway Commons

MAD2L2 interacts with ABHD12 (IntAct/BioGRID) [PMID 29656893]; ACSL3 (BioGRID) [PMID 30022168]; ADAM15 (IntAct/BioGRID) [PMID 10527948, 10531379]; ADAM17 (HPRD) [PMID 10527948]; ADAM9 (BIND/IntAct/BioGRID/HPRD) [PMID 10527948, 10531379, 20088965]; AFG2A (BioGRID) [PMID 30154076]; AFG3L2 (IntAct/BioGRID) [PMID 29656893, 30022168, 30154076]; AIFM1 (IntAct/BioGRID) [PMID 29656893]; ALDH18A1 (BioGRID) [PMID 30154076]; ALDH3A2 (BioGRID) [PMID 30022168]; ALG1 (IntAct/BioGRID) [PMID 29656893]; AMBRA1 (BioGRID) [PMID 37689310]; ARL1 (BioGRID) [PMID 30022168]; ARMCX2 (IntAct/BioGRID) [PMID 29656893]; ATAD1 (BioGRID) [PMID 30154076]; ATP2A2 (IntAct/BioGRID) [PMID 29656893, 30154076]; ATP2B1 (IntAct/BioGRID) [PMID 29656893]; ATP5F1A (BioGRID) [PMID 30154076]; ATP5MK (IntAct/BioGRID) [PMID 29656893]; ATP5PO (IntAct/BioGRID) [PMID 26496610]; AVPR2 (BioGRID) [PMID 33961781]; BIN3 (BioGRID) [PMID 30022168]; BTNL9 (BioGRID) [PMID 33961781]; C19orf38 (BioGRID) [PMID 33961781]; CAMK2B (IntAct/BioGRID) [PMID 25416956].
MAD2L2 interacts with CASS4 (IntAct) [PMID 31413325]; CBX1 (IntAct/BioGRID) [PMID 26496610, 27705803, 30154076]; CBX3 (IntAct/BioGRID) [PMID 20850016, 27705803, 33961781]; CBX5 (IntAct/BioGRID) [PMID 20850016, 27705803, 29789392]; CCAR2 (BioGRID) [PMID 30022168]; CD226 (BioGRID) [PMID 33961781]; CD80 (BioGRID) [PMID 33961781]; CDC20 (IntAct/BioGRID/HPRD) [PMID 11459826, 17719540, 30154076]; CDC27 (IntAct/BioGRID) [PMID 17719540, 23007861]; CDC42EP1 (IntAct/BioGRID) [PMID 29656893]; CDC42SE2 (IntAct/BioGRID) [PMID 29656893]; CDH1 (BioGRID/HPRD) [PMID 11459826, 32811646]; CDIPT (BioGRID) [PMID 30022168]; CFL2 (IntAct/BioGRID) [PMID 29656893]; CHAF1A (BioGRID) [PMID 30154076]; CHAMP1 (IntAct/BioGRID) [PMID 20850016, 21063390, 26496610, 28887307, 29656893, 29789392 and 2 more]; CHP1 (IntAct/BioGRID) [PMID 29656893]; CHST12 (IntAct/BioGRID) [PMID 28514442, 33961781]; CIMIP1 (IntAct/BioGRID) [PMID 32296183]; CLN6 (BioGRID) [PMID 29656893]; CLTA (BioGRID) [PMID 21152103, 22660985]; CLTC (BioGRID) [PMID 30154076]; COA3 (IntAct/BioGRID) [PMID 29656893]; COASY (BioGRID) [PMID 30022168]; COMTD1 (IntAct/BioGRID) [PMID 29656893].
MAD2L2 interacts with COX20 (IntAct/BioGRID) [PMID 29656893]; CPVL (BioGRID) [PMID 30154076]; CSTL1 (BioGRID) [PMID 33961781]; DCAKD (BioGRID) [PMID 30022168]; DCTN3 (IntAct/BioGRID) [PMID 26496610]; DDT (IntAct) [PMID 29656893]; DDX56 (BioGRID) [PMID 30154076]; DEPDC5 (IntAct/BioGRID) [PMID 32296183]; DET1 (BioGRID) [PMID 37689310]; DHX37 (BioGRID) [PMID 30154076]; DICER1 (IntAct/BioGRID) [PMID 26496610]; DNAJA3 (BioGRID) [PMID 30022168, 30154076]; DNAJC11 (BioGRID) [PMID 30154076]; DNAJC19 (IntAct/BioGRID) [PMID 29656893]; DNM2 (IntAct) [PMID 32814053]; DNMBP (BioGRID) [PMID 30022168]; DPY30 (BioGRID) [PMID 30154076]; DTWD1 (IntAct/BioGRID) [PMID 29656893]; DTWD2 (IntAct/BioGRID) [PMID 29656893]; DYNC1H1 (BioGRID) [PMID 30154076]; E2F1 (BIND) [PMID 12808131]; EEF1A1 (BioGRID) [PMID 30154076]; EFNB1 (BioGRID) [PMID 33961781]; EHMT1 (IntAct) [PMID 29789392]; EHMT2 (IntAct/BioGRID) [PMID 29789392, 30154076].
MAD2L2 interacts with EIF2S1 (BioGRID) [PMID 30154076]; EIF2S2 (BioGRID) [PMID 30154076]; EIF4A1 (BioGRID) [PMID 30154076]; EIF4A3 (BioGRID) [PMID 29395067]; ELK1 (BioGRID) [PMID 17296730, 20088965]; ELOB (IntAct/BioGRID) [PMID 29656893]; ENTREP1 (IntAct) [PMID 34927784]; EPPK1 (BioGRID) [PMID 30154076]; ERLIN1 (BioGRID) [PMID 30154076]; ERLIN2 (BioGRID) [PMID 30154076]; ESYT2 (BioGRID) [PMID 30022168]; EZH2 (BioGRID) [PMID 27634302]; FAM120A (BioGRID) [PMID 30154076]; FAM174A (IntAct/BioGRID) [PMID 28514442, 33961781]; FAM217B (IntAct/BioGRID) [PMID 32296183]; FAM78B (IntAct/BioGRID) [PMID 28514442, 33961781]; FAR1 (BioGRID) [PMID 30022168]; FARSA (IntAct/BioGRID) [PMID 29656893, 30154076]; FARSB (BioGRID) [PMID 30154076]; FTO (IntAct/BioGRID) [PMID 32296183]; FZR1 (IntAct/BioGRID) [PMID 11459826, 17719540, 24100295]; GATA4 (BioGRID) [PMID 35182466]; GEMIN4 (BioGRID) [PMID 30154076]; GLRX (IntAct/BioGRID) [PMID 29656893]; GNB1 (IntAct/BioGRID) [PMID 29656893].
MAD2L2 interacts with GPX8 (IntAct/BioGRID) [PMID 29656893]; GRPR (IntAct/BioGRID) [PMID 28514442, 33961781]; GSC2 (IntAct/BioGRID) [PMID 32296183]; GTF2I (IntAct/BioGRID) [PMID 20850016, 29656893, 29789392, 30022168, 30154076]; GTF3C1 (BioGRID) [PMID 30154076]; GTF3C3 (BioGRID) [PMID 30154076]; GTF3C5 (BioGRID) [PMID 30154076]; GYPB (IntAct/BioGRID) [PMID 28514442, 33961781]; H2AX (BioGRID) [PMID 29160738]; HDGFL2 (BioGRID) [PMID 33961781]; HELLS (BioGRID) [PMID 30154076]; HEPACAM2 (IntAct/BioGRID) [PMID 26186194, 28514442, 33961781]; HIGD1A (BioGRID) [PMID 29656893]; HLA-C (IntAct/BioGRID) [PMID 26186194, 28514442, 29656893, 30022168, 33961781]; HSP90AA1 (BioGRID) [PMID 30154076]; HSPD1 (BioGRID) [PMID 30154076]; ICAM2 (IntAct/BioGRID) [PMID 26186194, 28514442, 33961781]; IFNGR1 (IntAct/BioGRID) [PMID 28514442, 30022168, 33961781]; IFNLR1 (BioGRID) [PMID 33961781]; IGF2BP3 (BioGRID) [PMID 30154076]; IGF2R (BioGRID) [PMID 30022168]; IGHV3-48 (IntAct) [PMID 29656893]; IKZF1 (IntAct/BioGRID) [PMID 25416956]; IKZF3 (IntAct/BioGRID) [PMID 32296183]; IMMT (BioGRID) [PMID 30154076].
MAD2L2 interacts with INCA1 (IntAct/BioGRID) [PMID 32296183]; INTS1 (BioGRID) [PMID 30154076]; IPO8 (BioGRID) [PMID 30154076]; ITPR2 (BioGRID) [PMID 30154076]; KCTD9 (IntAct/BioGRID) [PMID 25416956]; KIF18B (BioGRID) [PMID 30154076]; KIF2A (BioGRID) [PMID 30154076]; KRT34 (IntAct/BioGRID) [PMID 32296183]; LAMP3 (IntAct/BioGRID) [PMID 28514442, 33961781]; LARS1 (BioGRID) [PMID 30154076]; LAS1L (BioGRID) [PMID 30154076]; LCK (BioGRID) [PMID 34079125]; LEMD3 (BioGRID) [PMID 30022168]; LOX (IntAct/BioGRID) [PMID 29656893]; LRFN4 (IntAct/BioGRID) [PMID 28514442, 33961781]; MAD2L1 (IntAct/BioGRID/HPRD) [PMID 10660610, 29656893, 30111544]; MAD2L1BP (BioGRID) [PMID 30111544]; MAIP1 (IntAct/BioGRID) [PMID 29656893, 30022168]; MAP2K3 (IntAct/BioGRID) [PMID 29656893]; MBD3L1 (IntAct/BioGRID) [PMID 32296183]; MCU (BioGRID) [PMID 30154076]; MLLT11 (IntAct/BioGRID) [PMID 29656893, 30022168]; MOV10 (BioGRID) [PMID 22658674]; MRPL17 (IntAct/BioGRID) [PMID 29656893]; MRPS12 (IntAct/BioGRID) [PMID 29656893].
MAD2L2 interacts with MSH2 (BioGRID) [PMID 30154076]; MSH3 (BioGRID) [PMID 30154076]; MUL1 (IntAct/BioGRID) [PMID 29656893]; MYBPC2 (IntAct/BioGRID) [PMID 23414517]; NAT14 (IntAct/BioGRID) [PMID 29656893]; NCAPD3 (BioGRID) [PMID 30154076]; NCSTN (BioGRID) [PMID 30022168]; NDUFA10 (BioGRID) [PMID 30154076]; NDUFA4 (IntAct/BioGRID) [PMID 29656893]; NDUFA5 (IntAct/BioGRID) [PMID 29656893]; NDUFA9 (BioGRID) [PMID 30154076]; NDUFAF4 (BioGRID) [PMID 30022168]; NDUFS2 (BioGRID) [PMID 30022168]; NDUFS8 (BioGRID) [PMID 30022168]; NKIRAS2 (IntAct/BioGRID) [PMID 29656893]; NOP56 (BioGRID) [PMID 30154076]; NOP58 (BioGRID) [PMID 30154076]; NPTN (IntAct/BioGRID) [PMID 29656893, 30022168]; NSUN2 (BioGRID) [PMID 30154076]; NT5DC2 (BioGRID) [PMID 30154076]; NTPCR (IntAct/BioGRID) [PMID 29656893, 30154076]; NUBP2 (IntAct/BioGRID) [PMID 29656893]; NUDT11 (IntAct) [PMID 29656893]; NUP188 (BioGRID) [PMID 30154076]; NXF1 (BioGRID) [PMID 22658674].
MAD2L2 interacts with OCIAD1 (IntAct/BioGRID) [PMID 29656893]; ORC3 (BioGRID) [PMID 30154076]; ORC5 (BioGRID) [PMID 30154076]; OTUD5 (IntAct/BioGRID) [PMID 29656893, 30022168]; PDS5B (BioGRID) [PMID 30154076]; PEG10 (BioGRID) [PMID 30154076]; PES1 (BioGRID) [PMID 30154076]; PFN2 (IntAct/BioGRID) [PMID 29656893]; PGRMC1 (BioGRID) [PMID 30022168]; PHGDH (BioGRID) [PMID 30154076]; PHLDA1 (IntAct/BioGRID) [PMID 29656893]; PI4KA (BioGRID) [PMID 30154076]; PKP2 (BioGRID) [PMID 30154076]; PLAGL2 (IntAct/BioGRID) [PMID 32296183]; PMEL (IntAct/BioGRID) [PMID 28514442]; PNKD (IntAct/BioGRID) [PMID 29656893]; POGZ (IntAct/BioGRID) [PMID 20850016, 26496610, 29789392, 30022168, 30154076]; POLD2 (BioGRID) [PMID 30154076, 30254264]; POLD3 (BioGRID) [PMID 23254330, 30254264]; POLDIP2 (BioGRID) [PMID 20554254]; POLH (IntAct) [PMID 22828282]; POLR1A (BioGRID) [PMID 30154076]; POLR2E (IntAct/BioGRID) [PMID 29656893]; POM121 (IntAct) [PMID 29656893]; PON2 (IntAct/BioGRID) [PMID 29656893, 30022168].
MAD2L2 interacts with PPM1B (IntAct/BioGRID) [PMID 32296183]; PPP1R13L (IntAct/BioGRID) [PMID 29656893]; PRCC (BioGRID/HPRD) [PMID 11717438]; PRR12 (BioGRID) [PMID 30022168]; PRR5L (IntAct/BioGRID) [PMID 32296183]; PRRC2A (BIND/IntAct/BioGRID/HPRD) [PMID 14667819]; PTGES2 (BioGRID) [PMID 30022168]; PTH2R (BioGRID) [PMID 33961781]; PURA (BioGRID) [PMID 30154076]; PURB (BioGRID) [PMID 30154076]; QPCTL (BioGRID) [PMID 30022168]; QSOX2 (BioGRID) [PMID 30022168]; RAB11FIP4 (IntAct/BioGRID) [PMID 32296183]; RAB34 (IntAct/BioGRID) [PMID 29656893]; RAB6A (BioGRID) [PMID 30022168]; RAD21 (BioGRID) [PMID 30154076]; RAD23B (BioGRID) [PMID 28440919]; RAI1 (BioGRID) [PMID 30154076]; RAN (BioGRID) [PMID 19753112, 32811646]; RBBP6 (IntAct/BioGRID) [PMID 18230642, 18624398]; RBBP7 (BioGRID) [PMID 30154076]; REL (IntAct/BioGRID) [PMID 25416956, 32296183]; REV1 (BIND/IntAct/BioGRID/HPRD) [PMID 11485998, 12529368, 15189446, 15380106, 20164194, 21690293 and 8 more]; REV3L (BIND/IntAct/BioGRID/HPRD) [PMID 10660610, 11485998, 20054135, 20088965, 20164194, 21926160 and 8 more]; RFC1 (BioGRID) [PMID 30154076].
MAD2L2 interacts with RHOF (IntAct/BioGRID) [PMID 29656893]; RHOT2 (IntAct/BioGRID) [PMID 29656893]; RIGI (BioGRID) [PMID 32513696]; RIN3 (IntAct/BioGRID) [PMID 32552912]; RPL11 (BioGRID) [PMID 30154076]; RPL13A (BioGRID) [PMID 30154076]; RPL14 (BioGRID) [PMID 30154076]; RPL22L1 (IntAct/BioGRID) [PMID 29656893]; RPL23 (BioGRID) [PMID 30154076]; RPL26 (BioGRID) [PMID 30154076]; RPL38 (BioGRID) [PMID 30154076]; RPL7 (BioGRID) [PMID 30154076]; RPL7L1 (BioGRID) [PMID 30154076]; RPLP2 (IntAct) [PMID 11277934]; RPN2 (BioGRID) [PMID 30154076]; RPP30 (IntAct/BioGRID) [PMID 29656893]; RPS13 (BioGRID) [PMID 30154076]; RPS27 (BioGRID) [PMID 30154076]; RPS27L (IntAct/BioGRID) [PMID 29656893]; RPS3A (BioGRID) [PMID 30154076]; RPS7 (BioGRID) [PMID 30154076]; RRP12 (BioGRID) [PMID 30154076]; RUNX1 (IntAct/BioGRID) [PMID 29656893]; SAE1 (IntAct/BioGRID) [PMID 29656893]; SCO2 (BioGRID) [PMID 30022168].
MAD2L2 interacts with SDF4 (IntAct/BioGRID) [PMID 29656893]; SENP3 (BioGRID) [PMID 30154076]; SF1 (IntAct) [PMID 26420826]; SFI1 (IntAct/BioGRID) [PMID 25416956]; SFXN3 (IntAct/BioGRID) [PMID 29656893]; SHLD1 (IntAct/BioGRID) [PMID 29656893, 30022168, 30254264]; SHLD2 (IntAct/BioGRID) [PMID 29656893, 29789392, 30022168, 30154076, 30254264, 32332881]; SHLD3 (IntAct) [PMID 29656893]; SIM2 (BioGRID) [PMID 22660985]; SLAMF1 (BioGRID) [PMID 26186194, 33961781]; SLC25A1 (IntAct/BioGRID) [PMID 29656893, 30022168, 30154076]; SLC25A11 (BioGRID) [PMID 30154076]; SLC25A13 (IntAct/BioGRID) [PMID 29656893, 30154076]; SLC25A22 (IntAct/BioGRID) [PMID 29656893]; SLC25A3 (IntAct/BioGRID) [PMID 29656893, 30154076]; SLC25A6 (IntAct/BioGRID) [PMID 29656893, 30154076]; SLC27A2 (BioGRID) [PMID 30022168]; SLC2A1 (IntAct/BioGRID) [PMID 29656893]; SLC3A2 (IntAct/BioGRID) [PMID 29656893, 30022168]; SLC7A11 (IntAct/BioGRID) [PMID 29656893]; SMC1A (BioGRID) [PMID 30154076]; SMC2 (BioGRID) [PMID 30154076]; SMC3 (BioGRID) [PMID 30154076]; SNRNP40 (BioGRID) [PMID 37689310]; SNRPD1 (BioGRID) [PMID 30154076].
MAD2L2 interacts with SPACA1 (IntAct/BioGRID) [PMID 26186194, 28514442, 33961781]; SPINT2 (BioGRID) [PMID 30022168]; SRPRA (BioGRID) [PMID 30154076]; SRPRB (BioGRID) [PMID 26186194, 30154076]; SSR4 (IntAct/BioGRID) [PMID 26496610, 30154076]; STAG2 (BioGRID) [PMID 30154076]; SUPT7L (BioGRID) [PMID 30154076]; SYDE1 (BioGRID) [PMID 30022168]; TACSTD2 (BioGRID) [PMID 33961781]; TAF5L (BioGRID) [PMID 30154076]; TAF6L (BioGRID) [PMID 30154076]; TCF4 (IntAct/BioGRID) [PMID 25416956, 32296183]; TCF7L2 (BioGRID) [PMID 19443654]; TECR (IntAct/BioGRID) [PMID 29656893]; TFAP4 (IntAct/BioGRID) [PMID 29656893]; TFR2 (IntAct/BioGRID) [PMID 28514442]; THAP6 (IntAct/BioGRID) [PMID 32296183]; TIMM21 (IntAct/BioGRID) [PMID 29656893]; TIMM23 (IntAct) [PMID 29656893]; TIMM50 (BioGRID) [PMID 30154076]; TK1 (IntAct/BioGRID) [PMID 29656893]; TLE2 (BioGRID) [PMID 37689310]; TLE3 (BioGRID) [PMID 37689310]; TMEM106A (BioGRID) [PMID 33961781]; TMEM9 (BioGRID) [PMID 30022168, 33961781].
MAD2L2 interacts with TOMM40 (BioGRID) [PMID 30154076]; TP53BP1 (IntAct/BioGRID) [PMID 29160738, 29656893]; TRADD (IntAct/BioGRID) [PMID 29656893]; TRIM25 (BioGRID) [PMID 29117863]; TRIM27 (IntAct/BioGRID) [PMID 25416956]; TRIM54 (IntAct/BioGRID) [PMID 32296183]; TRIM7 (IntAct/BioGRID) [PMID 32296183]; TRIP13 (IntAct/BioGRID) [PMID 19060904, 30022168]; TRRAP (BioGRID) [PMID 30154076]; TSPYL6 (IntAct/BioGRID) [PMID 28514442]; TUBA4A (IntAct/BioGRID) [PMID 29656893]; UQCRC2 (BioGRID) [PMID 30154076]; UTP14A (BioGRID) [PMID 30154076]; VAPB (IntAct/BioGRID) [PMID 29656893]; VDAC1 (BioGRID) [PMID 30154076]; VTI1B (IntAct/BioGRID) [PMID 29656893]; WBP2 (BioGRID) [PMID 30022168]; WDTC1 (BioGRID) [PMID 37689310]; XAGE1A (IntAct) [PMID 29656893]; XAGE1B (IntAct) [PMID 29656893]; YME1L1 (BioGRID) [PMID 30022168]; YPEL3 (BioGRID) [PMID 32296183]; YY1AP1 (BioGRID) [PMID 17541814]; ZBED1 (IntAct/BioGRID) [PMID 32296183]; ZFR (BioGRID) [PMID 30022168].
MAD2L2 interacts with ZMYM2 (BioGRID) [PMID 32891193]; ZMYM4 (BioGRID) [PMID 30154076]; ZMYND12 (IntAct/BioGRID) [PMID 32296183]; ZNF146 (IntAct/BioGRID) [PMID 29656893]; ZNF24 (BioGRID) [PMID 30154076]; ZNF281 (IntAct/BioGRID) [PMID 29656893]; ZNF428 (BioGRID) [PMID 33961781]; ZNF511 (IntAct/BioGRID) [PMID 32296183]; ZNF558 (IntAct/BioGRID) [PMID 32296183]; ZNF644 (BioGRID) [PMID 30154076]; ZNF655 (IntAct/BioGRID) [PMID 32296183]; ZNG1A (IntAct) [PMID 29656893].
MAD2L2 is affected by tetra-mu3-sulfido-tetrairon (IntAct) [PMID 14681455, 23143872, 24449906, 31410467].
MAD2L2 is in a complex with POLD2 (IntAct) [PMID 14681455, 23143872, 24449906, 31410467]; POLD3 (IntAct) [PMID 14681455, 23143872, 24449906, 31410467]; POLK (CORUM) [PMID 23143872]; REV1 (CORUM) [PMID 23143872]; REV3L (IntAct/CORUM) [PMID 14681455, 23143872, 24449906, 31410467]; SHLD1 (IntAct/CORUM) [PMID 14681455, 29656893, 30022168]; SHLD2 (IntAct/CORUM) [PMID 14681455, 29656893, 30022168]; SHLD3 (IntAct/CORUM) [PMID 14681455, 29656893, 30022168].